histone decrotonylase activity
Homo sapiens, Gene Ontology annotations

Catalysis of the reaction: H2O + N6-(2E)-butenoyl-L-lysyl-[histone] = (2E)-2-butenoate + L-lysyl-[histone].

Identifier: GO:0160009
Parent terms: is a histone modifying activity; is a protein decrotonylase activity
Child terms with annotated genes: histone decrotonylase activity, NAD-dependent (1)
Aspect: molecular function
Evidence codes: IDA direct assay; IEA electronic annotation

Genes annotated directly (4):
- HDAC1 (histone deacetylase 1): enables, IDA PMID:28497810; IEA
- HDAC2 (histone deacetylase 2): enables, IDA PMID:28497810
- HDAC3 (histone deacetylase 3): enables, IDA PMID:22230954; IDA PMID:28497810; IEA
- HDAC8 (histone deacetylase 8): enables, IDA PMID:28497810

Further genes annotated to more specific terms (1):
- SIRT1 (sirtuin 1)
